# 4-Amino-1,8-naphthalimide TTD 00000922

Organism: Homo sapiens
Source: Enrichr library DSigDB
Set type: genes related to a drug: targets, kinase assay hits, perturbation signatures and literature links
Resource: http://tanlab.ucdenver.edu/DSigDB/DSigDBv1.0/

Genes (13):
- ARSA (arylsulfatase A)
- BRCA1 (BRCA1 DNA repair associated)
- CYP1A2 (cytochrome P450 family 1 subfamily A member 2)
- DRD1 (dopamine receptor D1)
- GNAI1 (G protein subunit alpha i1)
- HBB (hemoglobin subunit beta)
- KCNH2 (potassium voltage-gated channel subfamily H member 2)
- PARP1 (poly(ADP-ribose) polymerase 1)
- RECQL (RecQ like helicase)
- RGS12 (regulator of G protein signaling 12)
- TDP1 (tyrosyl-DNA phosphodiesterase 1)
- TRHR (thyrotropin releasing hormone receptor)
- USP1 (ubiquitin specific peptidase 1)
